Organism: Rattus norvegicus
Source: Alliance of Genome Resources disease annotations
Evidence codes: IEA electronic annotation

Associated genes (1):
- Gjb3 (gap junction protein, beta 3): implicated via orthology, IEA based on GJB3 (Hsa)

Disease: autosomal dominant nonsyndromic deafness 2B
An autosomal dominant nonsyndromic deafness that is characterized postlingual onset in the fourth decade of life with by high frequency progressive hearing loss and has material basis in mutation in the GJB3 gene on chromosome 1p34.3.
Identifier: DOID:0110559
Synonyms: autosomal dominant deafness 2B; AUTOSOMAL DOMINANT NONSYNDROMIC HEARING LOSS 2B; DFNA2B
Parent terms: is a autosomal dominant nonsyndromic deafness
